Organism: Homo sapiens
Source: miEAA, NPInter precursor

microRNAs (1):
- hsa-mir-222

microRNA set: FYTTD1
